# neutral amino acid transmembrane transporter activity

Organism: Homo sapiens
Source: Harmonizome dataset GO Molecular Function Annotations
Set type: molecular function
Association: gene-molecular function associations from curated gene annotations
Measurement: association by literature curation

Catalysis of the transfer of neutral amino acids from one side of a membrane to the other. Neutral amino acids have a pH of 7. (Gene Ontology, GO_0015175)

Genes (26):
- SERINC1 (serine incorporator 1)
- SERINC2 (serine incorporator 2)
- SERINC3 (serine incorporator 3)
- SERINC5 (serine incorporator 5)
- SLC1A1 (solute carrier family 1 member 1)
- SLC1A4 (solute carrier family 1 member 4)
- SLC1A5 (solute carrier family 1 member 5)
- SLC32A1 (solute carrier family 32 member 1)
- SLC36A1 (solute carrier family 36 member 1)
- SLC36A2 (solute carrier family 36 member 2)
- SLC36A3 (solute carrier family 36 member 3)
- SLC38A1 (solute carrier family 38 member 1)
- SLC38A3 (solute carrier family 38 member 3)
- SLC38A5 (solute carrier family 38 member 5)
- SLC38A7 (solute carrier family 38 member 7)
- SLC3A2 (solute carrier family 3 member 2)
- SLC43A1 (solute carrier family 43 member 1)
- SLC6A15 (solute carrier family 6 member 15)
- SLC6A19 (solute carrier family 6 member 19)
- SLC6A5 (solute carrier family 6 member 5)
- SLC6A9 (solute carrier family 6 member 9)
- SLC7A10 (solute carrier family 7 member 10)
- SLC7A11 (solute carrier family 7 member 11)
- SLC7A5 (solute carrier family 7 member 5)
- SLC7A8 (solute carrier family 7 member 8)
- SLC7A9 (solute carrier family 7 member 9)

Link: http://amigo.geneontology.org/amigo/term/GO:0015175
